Organism: Homo sapiens
Source: Harmonizome dataset GO Molecular Function Annotations 2015
Set type: molecular function

Genes (44):
- DDX6 (DEAD-box helicase 6)
- TDRD9 (tudor domain containing 9)
- DDX1 (DEAD-box helicase 1)
- DDX23 (DEAD-box helicase 23)
- DHX29 (DExH-box helicase 29)
- DHX8 (DEAH-box helicase 8)
- DHX37 (DEAH-box helicase 37)
- DHX38 (DEAH-box helicase 38)
- DDX17 (DEAD-box helicase 17)
- DHX40 (DEAH-box helicase 40)
- DHX9 (DExH-box helicase 9)
- DHX57 (DExH-box helicase 57)
- SUPV3L1 (Suv3 like RNA helicase)
- SKIC2 (SKI2 subunit of superkiller complex)
- DDX3X (DEAD-box helicase 3 X-linked)
- DHX30 (DExH-box helicase 30)
- DHX33 (DEAH-box helicase 33)
- DDX54 (DEAD-box helicase 54)
- DDX24 (DEAD-box helicase 24)
- SNRNP200 (small nuclear ribonucleoprotein U5 subunit 200)
- DDX18 (DEAD-box helicase 18)
- DHX15 (DEAH-box helicase 15)
- DDX56 (DEAD-box helicase 56)
- DDX5 (DEAD-box helicase 5)
- G3BP1 (G3BP stress granule assembly factor 1)
- DHX36 (DEAH-box helicase 36)
- MOV10L1 (Mov10 like RNA helicase 1)
- DHX35 (DEAH-box helicase 35)
- DHX32 (DEAH-box helicase 32 (putative))
- DDX25 (DEAD-box helicase 25)
- DDX21 (DExD-box helicase 21)
- DDX20 (DEAD-box helicase 20)
- DHX16 (DEAH-box helicase 16)
- DHX34 (DExH-box helicase 34)
- HELB (DNA helicase B)
- RAD54B (RAD54 homolog B)
- YTHDC2 (YTH N6-methyladenosine RNA binding protein C2)
- DDX43 (DEAD-box helicase 43)
- UPF1 (UPF1 RNA helicase and ATPase)
- DDX10 (DEAD-box helicase 10)
- DQX1 (DEAQ-box RNA dependent ATPase 1)
- DDX39B (DExD-box helicase 39B)
- EIF4A3 (eukaryotic translation initiation factor 4A3)
- IGHMBP2 (immunoglobulin mu DNA binding protein 2)

Set: rna helicase activity
Catalysis of the reaction: NTP + H2O = NDP + phosphate, to drive the unwinding of a RNA helix. (Gene Ontology, GO_0003724)
Link: http://amigo.geneontology.org/amigo/term/GO:0003724
